spinal cord motor neuron differentiation
Danio rerio, FishEnrichr library Phenotype GeneRIF Predicted zscore

Set type: genes predicted for the term from their co-expression with genes already linked to it

Genes (49):
- sox11b (SRY-box transcription factor 11b)
- neurog1 (neurogenin 1)
- aspm (assembly factor for spindle microtubules)
- odad3 (outer dynein arm docking complex subunit 3)
- nus1 (NUS1 dehydrodolichyl diphosphate synthase subunit)
- buc (bucky ball)
- ascl1b (achaete-scute family bHLH transcription factor 1b)
- ntn4 (netrin 4)
- cyp11a1.1 (cytochrome P450 family 11 subfamily A member 1, tandem duplicate 1)
- cntn1b (contactin 1b)
- mgp (matrix Gla protein)
- nusap1 (nucleolar and spindle associated protein 1)
- bmb (brambleberry)
- mylipa (myosin regulatory light chain interacting protein a)
- nsfa (N-ethylmaleimide-sensitive factor a)
- dld (deltaD)
- shhb (sonic hedgehog signaling molecule b)
- aurka (aurora kinase A)
- plk1 (polo-like kinase 1 (Drosophila))
- abcc6a (ATP binding cassette subfamily C member 6a)
- egf (epidermal growth factor)
- rasl11b (RAS-like, family 11, member B)
- ncapd2 (non-SMC condensin I complex, subunit D2)
- shha (sonic hedgehog signaling molecule a)
- fez1 (fasciculation and elongation protein zeta 1 (zygin I))
- sox19b (SRY-box transcription factor 19b)
- entpd5a (ectonucleoside triphosphate diphosphohydrolase 5a)
- top2a (DNA topoisomerase II alpha)
- ahctf1 (AT-hook containing transcription factor 1)
- clstn1 (calsyntenin 1)
- apc (APC regulator of WNT signaling pathway)
- tnpo2a (transportin 2a)
- irag2 (inositol 1,4,5-triphosphate receptor associated 2)
- dnmt1 (DNA methyltransferase 1)
- ccn2a (cellular communication network factor 2a)
- mid1ip1l (MID1 interacting protein 1, like)
- dtl (denticleless E3 ubiquitin protein ligase adapter)
- hmmr (hyaluronan mediated motility receptor)
- kif1b (kinesin family member 1B)
- jmjd6 (jumonji domain containing 6, arginine demethylase and lysine hydroxylase)
- pak1 (p21 protein (Cdc42/Rac)-activated kinase 1)
- mespbb (mesoderm posterior bb)
- sass6 (SAS-6 centriolar assembly protein)
- slc25a25a (solute carrier family 25 member 25a)
- snap25a (synaptosome associated protein 25a)
- ca15b (carbonic anhydrase 15b)
- brca2 (BRCA2 DNA repair associated)
- rrm2 (ribonucleotide reductase M2 polypeptide)
- ncaph (non-SMC condensin I complex, subunit H)
